Canavan Disease
Homo sapiens, Enrichr library DisGeNET

Set type: genes associated with a disease
Resource: https://www.disgenet.org

Genes (9):
- SOD2 (superoxide dismutase 2)
- LAMC2 (laminin subunit gamma 2)
- GJC2 (gap junction protein gamma 2)
- PLP1 (proteolipid protein 1)
- SERPINA1 (serpin family A member 1)
- CSF2 (colony stimulating factor 2)
- ASPA (aspartoacylase)
- SPATA22 (spermatogenesis associated 22)
- ITGA2B (integrin subunit alpha 2b)
